NPAS2 (Homo sapiens): relations recorded in curated interaction databases

NPAS2 interacts with AMPH (BIND) [PMID 14737190]; ARNT (BioGRID) [PMID 9576906]; ARNT2 (IntAct/BioGRID) [PMID 24722188]; BHLHE40 (IntAct) [PMID 23555304]; BMAL1 (IntAct/BioGRID/HPRD) [PMID 11439184, 20211142, 23555304, 24722188, 28514442, 32296183 and 1 more]; BMAL2 (IntAct/BioGRID) [PMID 24722188, 28514442, 32296183, 33961781]; BPIFA1 (IntAct/BioGRID) [PMID 32296183]; CIPC (BioGRID) [PMID 33961781]; CLOCK (BioGRID) [PMID 23555304, 33961781]; CREBBP (BioGRID/HPRD) [PMID 14645221]; CRX (IntAct/BioGRID) [PMID 24722188]; CRY1 (BioGRID) [PMID 23555304]; CRY2 (BioGRID) [PMID 23555304]; CSNK2B (IntAct/BioGRID) [PMID 23555304]; DELEC1 (BioGRID) [PMID 23555304]; EDRF1 (BioGRID) [PMID 33961781]; EFS (IntAct/BioGRID) [PMID 24722188]; EP300 (BioGRID/HPRD) [PMID 14645221]; FGFR3 (IntAct) [PMID 32814053]; FHL2 (BioGRID) [PMID 33961781]; GRIN2C (IntAct) [PMID 32814053]; HESX1 (IntAct/BioGRID) [PMID 20211142]; HGS (IntAct/BioGRID) [PMID 24722188]; HNF4A (BIND) [PMID 14988562]; HNRNPL (BioGRID) [PMID 28611215].
NPAS2 interacts with HSP90AA1 (BioGRID/HPRD) [PMID 9079689]; INCA1 (IntAct/BioGRID) [PMID 32296183]; KAT2B (BioGRID/HPRD) [PMID 14645221]; NCK2 (IntAct/BioGRID) [PMID 32296183]; NCOA3 (BioGRID/HPRD) [PMID 14645221]; NGLY1 (IntAct/BioGRID) [PMID 32296183]; NPM1 (BioGRID) [PMID 11439184]; PALD1 (BioGRID) [PMID 33961781]; PER2 (IntAct) [PMID 23555304, 24737000]; PML (BioGRID) [PMID 11439184]; RARA (BioGRID/HPRD) [PMID 11439184]; RASSF7 (IntAct/BioGRID) [PMID 24722188]; RBM25 (BioGRID) [PMID 33961781]; RHOXF1 (IntAct/BioGRID) [PMID 20211142]; RORC (IntAct/BioGRID) [PMID 23555304]; RPL6 (BioGRID) [PMID 21988832]; RXRA (BioGRID/HPRD) [PMID 11439184]; SHMT2 (BioGRID) [PMID 22658674]; STAU1 (BioGRID) [PMID 30948266]; TRAF4 (BioGRID) [PMID 16969126]; UBAP2 (IntAct/BioGRID) [PMID 32296183]; ZSCAN1 (IntAct/BioGRID) [PMID 20211142].
NPAS2 is in a complex with BMAL1 (CORUM) [PMID 9576906].